Organism: Homo sapiens
Source: Enrichr library Rummagene signatures
Set type: gene sets mined from supplementary tables of open-access papers
Resource: https://rummagene.com/

Labelled up (20):
ABR ACSL3 ATP6V1H AUTS2 CAPN2 EPHB2 FRMD5 IL16 ITGA11 LPIN2 MECP2 MKLN1 MLST8 NANOS1 NEK6 PALLD PDK4 PLCD1 SASH1 SLC6A9

Set: PMC9538974-JCB 202111137 TableS3.xlsx-AD16 EX527 Up Genes GO BP-Unnamed 90
Study: PMC9538974
